Organism: Homo sapiens
Source: Human Reference Atlas ASCT+B tables
Organ: small intestine

Protein markers (3):
- CD25
- CD4 (CD4 molecule)
- FOXP3 (forkhead box P3)

Cell type: regulatory CD4+ T, small intestine
Located in: Lamina propria/Gut associated lymphoid tissue (GALT)
